Gene list: JC polyomavirus hypothetical protein
Species: Homo sapiens
Database: Enrichr library Virus-Host PPI P-HIPSTer 2020
Set type: human proteins that interact, or are predicted to interact, with a virus or viral protein
Resource: http://phipster.org/

Genes (65):
- CENPA (centromere protein A)
- RB1 (RB transcriptional corepressor 1)
- GSK3B (glycogen synthase kinase 3 beta)
- NPM1 (nucleophosmin 1)
- UBC (ubiquitin C)
- SPTA1 (spectrin alpha, erythrocytic 1)
- SGTA (small glutamine rich tetratricopeptide repeat co-chaperone alpha)
- SUMO2 (small ubiquitin like modifier 2)
- SRC (SRC proto-oncogene, non-receptor tyrosine kinase)
- CUL3 (cullin 3)
- RPS20 (ribosomal protein S20)
- VCP (valosin containing protein)
- TNNI1 (troponin I1, slow skeletal type)
- RAD23B (RAD23 nucleotide excision repair protein B)
- TERF1 (telomeric repeat binding factor 1)
- ATM (ATM serine/threonine kinase)
- PPP2R1A (protein phosphatase 2 scaffold subunit Aalpha)
- TP53 (tumor protein p53)
- CDK2 (cyclin dependent kinase 2)
- CHERP (calcium homeostasis endoplasmic reticulum protein)
- GRB2 (growth factor receptor bound protein 2)
- BAG3 (BAG cochaperone 3)
- ESR1 (estrogen receptor 1)
- HSPA5 (heat shock protein family A (Hsp70) member 5)
- YWHAE (tyrosine 3-monooxygenase/tryptophan 5-monooxygenase activation protein epsilon)
- H4C1 (H4 clustered histone 1)
- RBL2 (RB transcriptional corepressor like 2)
- STAT3 (signal transducer and activator of transcription 3)
- BRD4 (bromodomain containing 4)
- YWHAH (tyrosine 3-monooxygenase/tryptophan 5-monooxygenase activation protein eta)
- TRIM28 (tripartite motif containing 28)
- APC (APC regulator of Wnt signaling pathway)
- RBL1 (RB transcriptional corepressor like 1)
- YWHAQ (tyrosine 3-monooxygenase/tryptophan 5-monooxygenase activation protein theta)
- PFAS (phosphoribosylformylglycinamidine synthase)
- TK1 (thymidine kinase 1)
- UBD (ubiquitin like modifier D)
- TP73 (tumor protein p73)
- BRD2 (bromodomain containing 2)
- CSNK2A1 (casein kinase 2 alpha 1)
- COPB1 (coat protein complex I subunit beta 1)
- HSPA8 (heat shock protein family A (Hsp70) member 8)
- STAT1 (signal transducer and activator of transcription 1)
- CCND1 (cyclin D1)
- CUL4A (cullin 4A)
- H2AX (H2A.X variant histone)
- BRDT (bromodomain testis associated)
- YWHAB (tyrosine 3-monooxygenase/tryptophan 5-monooxygenase activation protein beta)
- CTNNB1 (catenin beta 1)
- TERF2 (telomeric repeat binding factor 2)
- EGFR (epidermal growth factor receptor)
- EP300 (EP300 lysine acetyltransferase)
- FN1 (fibronectin 1)
- YWHAZ (tyrosine 3-monooxygenase/tryptophan 5-monooxygenase activation protein zeta)
- CUL1 (cullin 1)
- ABL1 (ABL proto-oncogene 1, non-receptor tyrosine kinase)
- APP (amyloid beta precursor protein)
- PPP2R1B (protein phosphatase 2 scaffold subunit Abeta)
- BRCA1 (BRCA1 DNA repair associated)
- PSMD1 (proteasome 26S subunit, non-ATPase 1)
- TNNI2 (troponin I2, fast skeletal type)
- ELAVL1 (ELAV like RNA binding protein 1)
- YWHAG (tyrosine 3-monooxygenase/tryptophan 5-monooxygenase activation protein gamma)
- SFN (stratifin)
- HSPA4 (heat shock protein family A (Hsp70) member 4)
